Organism: Saccharomyces cerevisiae S288C
Source: Gene Ontology annotations
Aspect: molecular function
Evidence codes: IBA biological aspect of ancestor; IDA direct assay; IMP mutant phenotype; NAS non-traceable author statement

Genes annotated directly (2):
- VPS13 (membrane morphogenesis protein VPS13): enables, IDA PMID:30093493; IDA (part of intermembrane lipid transfer) PMID:30093493; IMP (part of piecemeal microautophagy of the nucleus; occurs in nucleus-vacuole junction) PMID:41213228; IBA
- ATG2 (Atg2p): enables, IDA (part of autophagy) PMID:30911189; IMP (part of autophagy; occurs in organelle membrane contact site) PMID:41805856

Complexes and other annotated entities (1):
- PSTB lipid transfer acceptor membrane complex: enables, NAS PMID:24366873

Further genes annotated to more specific terms (6):
- CSF1 (Csf1p)
- OSH6 (oxysterol-binding protein OSH6)
- OSH7 (oxysterol-binding protein related protein OSH7)
- UPS1 (Ups1p)
- UPS2 (Ups2p)
- UPS3 (Ups3p)

GO term: phospholipid transfer activity
Removes a phospholipid from a membrane or a monolayer lipid particle, transports it through the aqueous phase while protected in a hydrophobic pocket, and brings it to an acceptor membrane or lipid particle.
Identifier: GO:0120014
Synonyms: phospholipid carrier activity
Parent terms: is a lipid transfer activity
Child terms with annotated genes: phosphatidylserine transfer activity (2); phosphatidylethanolamine transfer activity (1); phosphatidic acid transfer activity (3)
